Organism: Homo sapiens
Source: Enrichr library Rummagene transcription factors
Set type: gene sets mined from supplementary tables of open-access papers
Resource: https://rummagene.com/

Genes (22):
- TNFRSF19 (TNF receptor superfamily member 19)
- ZMYM2 (zinc finger MYM-type containing 2)
- GJB2 (gap junction protein beta 2)
- FGF9 (fibroblast growth factor 9)
- SGCG (sarcoglycan gamma)
- LATS2 (large tumor suppressor kinase 2)
- MIPEP (mitochondrial intermediate peptidase)
- IL17D (interleukin 17D)
- ATP8A2 (ATPase phospholipid transporting 8A2)
- IFT88 (intraflagellar transport 88)
- TPTE2 (transmembrane phosphoinositide 3-phosphatase and tensin homolog 2)
- GJB6 (gap junction protein beta 6)
- RNF6 (ring finger protein 6)
- ZMYM5 (zinc finger MYM-type containing 5)
- MPHOSPH8 (M-phase phosphoprotein 8)
- SKA3 (spindle and kinetochore associated complex subunit 3)
- ATP12A (ATPase H+/K+ transporting non-gastric alpha2 subunit)
- CRYL1 (crystallin lambda 1)
- MTMR6 (myotubularin related protein 6)
- NUP58 (nucleoporin 58)
- TPTE (transmembrane phosphatase with tensin homology)
- SPATA13 (spermatogenesis associated 13)

Gene list: PMC2742312-1479-7364-3-3-221-S3.PDF-270-ZNF140 ZNF140
Study: PMC2742312
